Organism: Homo sapiens
Source: Enrichr library GO Biological Process 2026
Set type: genes annotated to a Gene Ontology biological process
Resource: http://www.geneontology.org/

Genes (20):
CCL5, CLEC12B, CRLF2, DOT1L, EGF, HES1, IL6, IL7R, JAK2, JAK3, LIF, MGAT5, MST1, NLK, PIGU, PPARG, PTPRT, SH2B3, TGFB1, TSLP

Set: Regulation of Receptor Signaling Pathway via STAT (GO:1904892)
